Organism: Homo sapiens
Source: Harmonizome dataset COMPARTMENTS Text-mining Protein Localization Evidence Scores
Set type: cellular component
Association: protein-cellular component associations from automated text-mining of biomedical literature
Measurement: association by text-mining

Genes (211):
TRIM21, RPA2, STN1, RPA1, RAD51, RFC1, RFC4, RFC5, RFC3, XPA, RFC2, RAD52, PCNA, CHEK1, ATM, ATRIP, FEN1, DNA2, WRN, RPA3, PRKDC, RO60, ATR, EXO1, SSB,
SMARCAL1, TOP1, SNRNP70, PURB, LIG1, RPA4, HLA-DRB1, RECQL, SPSB3, PRIM1, ERCC5, RAD9A, PLAT, NABP2, RAD17, RMI1, CLSPN, TP53, MRE11, ERCC1, DMWD, H2AX, ERCC4, TIPIN, BRCA2,
XPC, TENT4A, SP100, HSPG2, HSPA4, BLM, TOPBP1, SSBP1, MLH1, RAD23B, TICAM2, RFWD3, RAD50, RECQL4, GTF2H4, POLL, AICDA, CDK2, HELB, SERTAD3, XRCC6, BRCA1, SSBP3, RMI2, RAD18,
BRIP1, POT1, UNG, PPAN, CDC45, HUS1, HNRNPA1, MSH2, PRPH, TOP3A, HLTF, RPAIN, HLA-DPB1, MCAT, CD79A, PIF1, HLA-DQA1, RNF4, POLH, NABP1, LIG3, REV1, SPO11, RPAP1, PLG,
KCTD5, DNAH8, CTC1, MCM8, HSPBP1, MSH4, LIG4, MDC1, OR13H1, SPAG11A, KLHL7, OR10R2, CENPB, POLD1, SPAG11B, NEIL1, RECQL5, SPATA22, MLH3, POLB, ANXA2, POLD3, SUB1, TRH, NUCLEOLIN,
BCAS2, RRH, HFM1, GPR132, CDK1, LDB1, HELQ, TMEM11, FANCD2, ZNF77, USP1, TCTA, MDM2, A2M, SHPRH, PALB2, CLPX, IL17C, SSBP2, MRC1, FUBP3, SERTAD1, KMT5A, DTYMK, RNASEH1,
SLC71A1, HNRNPDL, APEX2, YBX1, FOS, BTNL2, HNRNPC, NANS, UIMC1, POLM, NEIL2, KLHL12, PRTN3, IFI16, PLRG1, POLN, MCMBP, HAUS3, NBN, PSMD14, NLRP5, CDK7, RLIM, WDR11, PPP4R2,
CDA, GALK1, TRIM24, CDC7, HNRNPUL1, RPL23, CDKN1A, ATAD3C, SYCP1, LCT, PARP1, MSH3, CALR, RPAP3, C4A, MSH6, ADAT2, REV3L, SSNA1, TIMELESS, SENP6, DSCC1, PPP1R10, MCM2, PASK,
RNF8, RAD51D, RPL39, RBBP8, TERF1, STK39, PML, TINF2, TPH1, MCM7, CSN2

Gene set: nuclear replisome
A multi-component enzymatic machine at the nuclear replication fork, which mediates DNA replication. Includes DNA primase, one or more DNA polymerases, DNA helicases, and other proteins. (Gene Ontology, GO_0043601)
